GeneRIF Biological Term Annotations
Organism: Homo sapiens
Source: Harmonizome
Statements describing functions of genes distilled from biomedical publications

clpxp: CLPP, CLPX
olig1: H3-3A, OLIG1, OLIG2
  oligodendrocyte transcription factor 1.  (NCBI Entrez Gene Database, 116448)
xgp: CCL2, EGF
acaa2: ACAA2, BNIP3
  acetyl-CoA acyltransferase 2. The encoded protein catalyzes the last step of the mitochondrial fatty acid beta-oxidation spiral. Unlike most mitochondrial matrix proteins, it contains a non-cleavable amino-terminal targeting signal. [provided by RefSeq, Jul 2008] (NCBI Entrez Gene Database, 10449)
cyp3a531: ABCB1, CYP3A4, CYP3A5
bph1: BMP4, EGF, EGR1, EZH2, PTEN, SNAI1
wwtr1camta1: CAMTA1, WWTR1
trim65: TNRC6A, TRIM65
  tripartite motif containing 65.  (NCBI Entrez Gene Database, 201292)
map6: CALM1, MAP6
  microtubule-associated protein 6. This gene encodes a microtubule-associated protein. The encoded protein is a calmodulin-binding and calmodulin-regulated protein that is involved in microtubule stabilization. Two transcript variants encoding distinct isoforms have been identified for this gene. [provided by RefSeq, Jul 2008] (NCBI Entrez Gene Database, 4135)
xlmtm: MTM1, MTMR12
reinhardtii: DAW1, DRC1, MTARC1, MTARC2
rsc1a1: DDI2, SLC5A1
  regulatory solute carrier protein, family 1, member 1.  (NCBI Entrez Gene Database, 6248)
xanthogranuloma: CD163, TRG
dsps: AANAT, CLOCK, DUSP13B
scamp5: HTT, SCAMP5
  secretory carrier membrane protein 5.  (NCBI Entrez Gene Database, 192683)
xenoantigen: A3GALT2, LGALS3
gal3st2: GAL3ST2, GAL3ST3, ITGAV, ITGB3
st2il33: IL33, IL33R, ST2
promacrophagestimulating: HGFAC, MST1
xlcod5: OPN1LW, OPN1MW
gas2l3: APC, CDH1, GAS2L3
  growth arrest-specific 2 like 3.  (NCBI Entrez Gene Database, 283431)
a1alphalysophosphatidic: EGFR, LIPH
xlgalphaolf: ADORA2A, GNAL
xq131: GJB1, OGT
ell2: AFF4, ELL2, SIAH1
  elongation factor, RNA polymerase II, 2.  (NCBI Entrez Gene Database, 22936)
ovol1: ACTL9, KIF3A, OVOL1, OVOL2, OVOL3
  ovo-like zinc finger 1. This gene encodes a putative zinc finger containing transcription factor that is highly similar to homologous protein in Drosophila and mouse. Based on known functions in these species, this protein is likely involved in hair formation and spermatogenesis in human as well. [provided by RefSeq, Aug 2011] (NCBI Entrez Gene Database, 5017)
cl1: CCL1, CLDN1, RECK, SNCA
cyp21a: CYP21A1P, CYP21A2, TNXA, TNXB
dth: DRD1, DRD2
ncr2: NPC1, NPC1L1
  natural cytotoxicity triggering receptor 2.  (NCBI Entrez Gene Database, 9436)
